Organism: Homo sapiens
Source: GeneSigDB
Tissue: Breast
Study organism: Human
Platform: Custom cDNA Array
Source paper: PMID 11988840, Table11

Genes (134):
PRKAR2B, LETM1, TIMP2, WEE1, NR1H3, COX6C, NAGLU, MARCKSL1, TACSTD2, CR1L, RIN2, ZFX, TM4SF1, NAT10, PTPN1, FGR, EFNA1, STK4, TEX10, IFRD2, KLRD1, ITGA2, GPCPD1, DUSP10, LRP8,
SSR2, PTPRZ1, CFHR3, ACVRL1, BIK, APP, PHC1, LAMA3, SERINC1, ODC1, GSK3B, HYAL1, ZMYND8, MT2A, NFIC, INSIG1, GABRE, NR1H4, GNAI2, FOS, MYCL, LIF, VEGFA, BLVRB, PRKCD,
LRP6, TNFSF10, DST, GABPB1, TFDP2, LTBP2, LAMA4, JUNB, ARL4D, F2R, VPS33B, MT1E, GABRA1, CYP1A1, ATF7, AZGP1, RPL11, S100A2, FILIP1L, MCM5, HLTF, PTGS2, CDKN3, SAA1, LIMK1,
CPSF1, SERPINB2, IL1R2, APOA1, ALDH1A3, PLAU, PINK1, IL1RAP, TNFAIP3, PSMC3IP, MMP1, UBE2B, IGFBP3, AMD1, PLAUR, POU2F2, ANGPTL4, POSTN, LAMB3, CYP1B1, CYP27A1, COL16A1, NQO1, STAT3, NCOA2,
COL7A1, CCN2, PTK2, SLC20A1, AMPH, HBEGF, MMP9, FASN, PTEN, GADD45B, TF, GSR, CDK7, MET, PRKAR1A, TSPO, EPS15L1, MT1H, KLF10, DUSP6, DUSP5, EPHB2, XRCC6, DNAJB4, ROS1,
PTPRN, PLK3, PRKAG1, SNRPN, ALDH3B2, LEPR, IL1B, CD55, HSPA14

Signature: Breast_Oh02_170genes
Table 1. The Effect of IGF-1 on Gene Expression. Microarray analysis of genes differentially expressed in the presence of IGF-1 at 2  4  6  and 24 hours. The genes that were differentially expressed were organized into functional groups: cancer progression  transcription factors  cell cycle  signal transduction  extracellular matrix  and metabolism. Several expressed sequence tags were also differentially regulated by IGF-1. In an effort to focus on some of the salient features of our microarray results  only the genes involved in cancer progression are illustrated. It was noted that several genes in this functional group are also linked to angiogenesis (bold). The entire gene list is available as supplemental material (www.pnas.org). The mean calculated ratios were only presented if they were considered statistically significant (details in the Materials and Methods section).
